# GDP-L-fucose biosynthetic process

Organism: Sus scrofa
Source: Gene Ontology annotations
Aspect: biological process
Evidence codes: IEA electronic annotation

The chemical reactions and pathways resulting in the formation of GDP-L-fucose, a substance composed of L-fucose in glycosidic linkage with guanosine diphosphate.

Genes annotated directly (1):
- FPGT (fucose-1-phosphate guanylyltransferase): involved in, IEA

Further genes annotated to more specific terms (4):
FCSK, SLC35C1, GFUS, GMDS

Identifier: GO:0042350
Synonyms: GDP-L-fucose anabolism; GDP-L-fucose biosynthesis; GDP-L-fucose formation; GDP-L-fucose synthesis
Parent terms: is a nucleotide-sugar biosynthetic process; is a GDP-L-fucose metabolic process
Child terms with annotated genes: 'de novo' GDP-L-fucose biosynthetic process (3); GDP-L-fucose salvage (3)
